# regulation of G0 to G1 transition

Organism: Rattus norvegicus
Source: Gene Ontology annotations
Aspect: biological process
Evidence codes: ISO sequence orthology

A cell cycle process that modulates the rate or extent of the transition from the G0 quiescent state to the G1 phase.

Genes annotated directly (1):
- Cdkn2b (cyclin-dependent kinase inhibitor 2B): involved in, ISO

Further genes annotated to more specific terms (17):
- Dab2ip (DAB2 interacting protein)
- Kcnn4 (potassium calcium-activated channel subfamily N member 4)
- Rrm2b (ribonucleotide reductase regulatory TP53 inducible subunit M2B)
- Foxo4 (forkhead box O4)
- Znhit1 (zinc finger, HIT-type containing 1)
- Ppp2r5b (protein phosphatase 2, regulatory subunit B', beta)
- Mir322 (microRNA 322)
- Med1 (mediator complex subunit 1)
- Dux4 (double homeobox 4)
- Orc1 (origin recognition complex, subunit 1)
- Ccn2 (cellular communication network factor 2)
- Mir503-2 (microRNA mir-503-2)
- Rrm1 (ribonucleotide reductase catalytic subunit M1)
- Mir503 (microRNA 503)
- Mir322-2 (microRNA mir-322-2)
- Sox15 (SRY-box transcription factor 15)
- RT1-M3-1 (RT1 class Ib, locus M3, gene 1)

Identifier: GO:0070316
Parent terms: is a regulation of cell cycle process
Regulates: regulates G0 to G1 transition
Child terms with annotated genes: negative regulation of G0 to G1 transition (10); positive regulation of G0 to G1 transition (7)
